Potassium channel unspecific (KC)
Therapeutic Target Database, successful target



Drugs by highest clinical status
Approved: Pinacidil (modulator); Ibutilide (modulator); Nateglinide (modulator); Diazoxide (modulator); Dalfampridine (modulator); Amifampridine (blocker); Amiodarone (modulator); Dofetilide (modulator); Minoxidil (modulator); Dronedarone (inhibitor)
Phase 3: Andolast (opener); Azimilide (modulator)
Phase 2: Bimakalim (agonist); AZD-7009 (modulator); YM-934 (blocker); RP-49356 (opener); K-201 (modulator); MSH-1001 (opener); HBI-3000 (blocker); ATI-2042 (agonist)
Phase 1: AVE0118 (modulator); NS-8 (agonist); Nibentan (blocker); CLP-1004 (binder); UK-66914 (blocker); Iptakalim (opener)
Discontinued in Preregistration: Levcromakalim (modulator)
Discontinued in Phase 3: Alinidine (blocker); BMS-204352 (modulator); Almokalant (modulator); Acecainide (opener)
Discontinued in Phase 2: P-1075 (opener); KCO-912 (agonist); Risotilide (opener); Y-27152 (opener); JTV-506 (opener); BMS-180448 (agonist); E-4031 (modulator); BRL-55834 (opener); KW-7158 (agonist); ZD-0947 (opener); ZD-6169 (opener); Ambasilide (blocker); BRL-32872A (modulator)
Discontinued in Phase 1: Symakalim (agonist); Rilmakalim (opener); Ro-31-6930 (opener); SR-47063 (opener); Emakalim (opener); NTC-801 (inhibitor); SDZ-PCO-400 (opener); KR-30450 (opener)
Terminated: TCV-295 (opener); ICI-181037 (opener); AWD-23-111 (opener); YM-099 (opener); S-1389 (opener); Org-20781 (opener); WAY-123223 (opener); NS-004 (opener); E-4080 (opener); UR-8225 (opener); Ki-1769 (opener); TERIKALANT (modulator); NS-1608 (opener); UR-8328 (opener); UR-8308 (opener); AL-0671 (opener); RP-66784 (opener); NS-1546 (opener); KC-399 (opener); SB-237376 (modulator)
Investigative: MJ-451 (modulator); Trecetilide fumarate (blocker); HMR1883 (modulator); Y-26763 (modulator); L 691121 (modulator); RP-66471 (modulator); WAY-125971 (modulator); CGS-7181 (modulator)
